Organism: Danio rerio
Source: Gene Ontology annotations
Aspect: cellular component
Evidence codes: IBA biological aspect of ancestor; IEA electronic annotation

Genes annotated directly (2):
- pbrm1l (polybromo 1, like): part of, IEA
- pbrm1 (polybromo 1): part of, IEA; IBA

GO term: RSC-type complex
A SWI/SNF-type complex that contains a bromodomain containing-protein, such as yeast Rsc1 or Rsc4 or mammalian PB1/BAF180. The RSC complex is generally recruited to RNA polymerase III promoters and is specifically recruited to RNA polymerase II promoters by transcriptional activators and repressors; it is also involved in non-homologous end joining.
Identifier: GO:0016586
Synonyms: PBAF complex; Polybromo- and BAF containing complex; SWI/SNF complex B
Parent terms: is a SWI/SNF superfamily-type complex
